Organism: Arabidopsis thaliana
Source: miEAA, miRBase Seed family mature

microRNAs (1):
ath-miR855

microRNA set: GCAAAAG
